Escherichia phage G4: curated Gene Ontology annotations
Source: UniProt-GOA
Evidence codes: ISS sequence or structural similarity

host cell cytoplasm (cellular component, GO:0030430)
- D (External scaffolding protein D): located in, ISS
- B (Internal scaffolding protein B): located in, ISS
- J (DNA-binding protein J): located in, ISS
